GO term: adrenal gland development
Species: Danio rerio
Database: Gene Ontology annotations
Description: The process whose specific outcome is the progression of the adrenal gland over time, from its formation to the mature structure. This gland can either be a discrete structure located bilaterally above each kidney, or a cluster of cells in the head kidney that perform the functions of the adrenal gland. In either case, this organ consists of two cells types, aminergic chromaffin cells and steroidogenic cortical cells.
Identifier: GO:0030325
Parent terms: is a gland development; part of endocrine system development
Aspect: biological process
Evidence codes: IGI genetic interaction; IMP mutant phenotype

Genes annotated directly (5):
- tdgf1 (teratocarcinoma-derived growth factor 1): acts upstream of or within, IMP PMID:12668625
- mc2r (melanocortin 2 receptor): acts upstream of or within, IMP PMID:17082325
- fn1a (fibronectin 1a): acts upstream of or within, IMP PMID:22937010; IMP PMID:23362214
- abcd1 (ATP binding cassette subfamily D member 1): acts upstream of or within, IMP PMID:28911205 | involved in, IMP PMID:28911205
- foxc1a (forkhead box C1a): acts upstream of or within, IGI with ZFIN:ZDB-MRPHLNO-061111-1, ZFIN:ZDB-MRPHLNO-071107-2 PMID:21871448
